GO term: mitochondrial DNA repair
Species: Aspergillus nidulans FGSC A4
Database: Gene Ontology annotations
Description: The process of restoring mitochondrial DNA after damage.
Identifier: GO:0043504
Parent terms: is a DNA repair; is a mitochondrial DNA metabolic process
Aspect: biological process
Evidence codes: IBA biological aspect of ancestor; IEA electronic annotation

Genes annotated directly (3):
- ANIA_00604 (UV-endonuclease UVE-1): involved in, IBA; IEA
- ANIA_01237 (recombinase RAD51): involved in, IEA
- ANIA_01479 (mismatch repair ATPase MSH1): involved in, IBA
